alanyl aminopeptidase activity
Caenorhabditis elegans, Gene Ontology annotations

Catalysis of the release of an N-terminal amino acid, preferentially alanine, from a wide range of peptides, amides and arylamides.

Identifier: GO:0016285
Synonyms: cytosol alanyl aminopeptidase activity
Parent terms: is a aminopeptidase activity
Aspect: molecular function
Evidence codes: IEA electronic annotation

Genes annotated directly (1):
- pam-1 (Puromycin-sensitive aminopeptidase): enables, IEA
